# embryo development (GO:0009790)

Organism: Mus musculus
Source: miEAA, GO Annotations indirect mature

microRNAs (139):
- mmu-let-7b-5p
- mmu-miR-10a-5p
- mmu-miR-10b-5p
- mmu-miR-1187
- mmu-miR-1192
- mmu-miR-1195
- mmu-miR-1198-5p
- mmu-miR-1199-5p
- mmu-miR-122-5p
- mmu-miR-124-3p
- mmu-miR-124-5p
- mmu-miR-125a-3p
- mmu-miR-126a-5p
- mmu-miR-128-3p
- mmu-miR-129-5p
- mmu-miR-132-3p
- mmu-miR-134-5p
- mmu-miR-136-5p
- mmu-miR-138-5p
- mmu-miR-139-5p
- mmu-miR-140-5p
- mmu-miR-141-3p
- mmu-miR-145a-5p
- mmu-miR-146a-5p
- mmu-miR-149-5p
- mmu-miR-155-5p
- mmu-miR-15a-5p
- mmu-miR-17-5p
- mmu-miR-181a-5p
- mmu-miR-184-3p
- mmu-miR-1896
- mmu-miR-1897-5p
- mmu-miR-190a-5p
- mmu-miR-1912-3p
- mmu-miR-194-5p
- mmu-miR-1943-5p
- mmu-miR-19b-3p
- mmu-miR-1b-5p
- mmu-miR-200a-3p
- mmu-miR-208a-3p
- mmu-miR-208b-3p
- mmu-miR-20a-5p
- mmu-miR-210-3p
- mmu-miR-216a-5p
- mmu-miR-216b-5p
- mmu-miR-22-3p
- mmu-miR-223-3p
- mmu-miR-24-3p
- mmu-miR-26a-5p
- mmu-miR-27a-3p
- mmu-miR-290a-5p
- mmu-miR-292a-5p
- mmu-miR-296-5p
- mmu-miR-297a-5p
- mmu-miR-297b-3p
- mmu-miR-298-5p
- mmu-miR-29b-3p
- mmu-miR-301b-3p
- mmu-miR-3067-5p
- mmu-miR-3082-5p
- mmu-miR-3089-5p
- mmu-miR-30e-5p
- mmu-miR-31-5p
- mmu-miR-3106-5p
- mmu-miR-324-3p
- mmu-miR-329-3p
- mmu-miR-335-3p
- mmu-miR-339-5p
- mmu-miR-340-5p
- mmu-miR-342-3p
- mmu-miR-343
- mmu-miR-344d-3p
- mmu-miR-344e-3p
- mmu-miR-3473c
- mmu-miR-3475-3p
- mmu-miR-34a-5p
- mmu-miR-34b-5p
- mmu-miR-362-3p
- mmu-miR-362-5p
- mmu-miR-363-5p
- mmu-miR-377-3p
- mmu-miR-378b
- mmu-miR-3971
- mmu-miR-410-3p
- mmu-miR-425-5p
- mmu-miR-431-5p
- mmu-miR-451a
- mmu-miR-466a-3p
- mmu-miR-466a-5p
- mmu-miR-466b-3p
- mmu-miR-466c-3p
- mmu-miR-466d-3p
- mmu-miR-466d-5p
- mmu-miR-466e-3p
- mmu-miR-466e-5p
- mmu-miR-466i-3p
- mmu-miR-466i-5p
- mmu-miR-466k
- mmu-miR-466l-5p
- mmu-miR-466m-3p
- mmu-miR-466n-5p
- mmu-miR-466o-3p
- mmu-miR-466p-3p
- mmu-miR-466p-5p
- mmu-miR-467g
- mmu-miR-470-5p
- mmu-miR-490-3p
- mmu-miR-493-3p
- mmu-miR-495-3p
- mmu-miR-499-5p
- mmu-miR-501-5p
- mmu-miR-5046
- mmu-miR-5101
- mmu-miR-511-3p
- mmu-miR-5114
- mmu-miR-5119
- mmu-miR-5125
- mmu-miR-5133
- mmu-miR-5135
- mmu-miR-541-5p
- mmu-miR-546
- mmu-miR-669a-3-3p
- mmu-miR-669a-3p
- mmu-miR-669e-5p
- mmu-miR-669f-3p
- mmu-miR-669o-3p
- mmu-miR-687
- mmu-miR-692
- mmu-miR-694
- mmu-miR-706
- mmu-miR-709
- mmu-miR-760-5p
- mmu-miR-7b-5p
- mmu-miR-871-5p
- mmu-miR-876-5p
- mmu-miR-883a-5p
- mmu-miR-9-5p
- mmu-miR-98-5p
- mmu-miR-99a-5p
